# glycine transmembrane transporter activity

Organism: Xenopus laevis
Source: Gene Ontology annotations
Aspect: molecular function
Evidence codes: IEA electronic annotation; ISS sequence or structural similarity

Enables the transfer of glycine from one side of a membrane to the other. Glycine is aminoethanoic acid.

Genes annotated directly (1):
- slc32a1.S (solute carrier family 32 member 1 S homeolog): enables, ISS; IEA

Further genes annotated to more specific terms (2):
slc6a5.S, slc6a9.L

Identifier: GO:0015187
Parent terms: is a neutral L-amino acid transmembrane transporter activity; is a carboxylic acid transmembrane transporter activity
Child terms with annotated genes: glycine:sodium symporter activity (2); glycine:proton antiporter activity (1)
